L-type sensillum L4
Drosophila melanogaster, Alliance of Genome Resources curated wild-type expression

Third most anterior of the medially-located L-type sensilla of the labellum (Hiroi et al., 2002).

Identifier: FBbt:00100072
Parent terms: is a large labellar taste bristle

Genes expressed here (9):
- Gr22c (Gustatory receptor 22c): (adult stage, in situ reporter) PMID:12362054
- Gr28a (Gustatory receptor 28a): (adult stage, in situ reporter) PMID:21262465; (adult stage, in situ reporter)
- Gr39a (Gustatory receptor 39a): (adult stage, in situ reporter) PMID:21262465; (adult stage, in situ reporter)
- Gr59b (Gustatory receptor 59b): (adult stage, in situ reporter) PMID:12362054
- Gr5a (Gustatory receptor 5a): (adult stage, in situ reporter)
- Gr61a (Gustatory receptor 61a): (adult stage, in situ reporter)
- Gr64e (Gustatory receptor 64e): (adult stage, in situ reporter)
- Gr64f (Gustatory receptor 64f): (adult stage, in situ reporter)
- Ir56d (Ionotropic receptor 56d): (adult stage, in situ reporter) PMID:25123314
